Gene set: nucleus of the stria terminalis, medial division, anterior part
Species: Mus musculus (genes given as human orthologs)
Database: Harmonizome dataset Allen Brain Atlas Adult Mouse Brain Tissue Gene Expression Profiles
Set type: tissue
Association: gene-tissue associations by differential expression of gene across tissues
Measurement: gene expression by in situ hybridization

High expression (1019):
FGF6, TIFA, TCF3, RGS9BP, GDPD3, SOX2, PHC3, SEM1, PCNA, SGCD, GTSF1L, RPS6KA2, ZSCAN20, JAK1, MAGOHB, HAS2, PRPF38A, FGFRL1, S100A6, NUS1, CCNA2, OR5I1, MEST, LONRF3, FAM185A,
DENND6A, LGALS12, CCDC27, LMOD3, SERPINB9, ZNF778, SIX3, USP30, HMGB4, DCHS1, PIERCE2, MTM1, SOCS3, XPR1, GLT6D1, KLHL21, SF3B1, OR4M1, PNRC2, HPSE2, FKBP10, KDM5A, HOXA10, LOC100506944, PTCHD3,
RNPEP, ZNF394, MMP12, ZFYVE26, ITGA11, PDGFRA, KLHL7, RXFP3, TJAP1, C4orf33, RXFP2, MSRB3, FOXM1, DSCAM, TRIQK, TARBP2, CNTLN, HERC6, TMED1, GDF15, E2F5, CTC1, CAPN7, SH3GL3, POLQ,
PHF13, CD300LG, REG4, CXCR4, CPNE3, TP73, NRIP2, WDCP, SLC25A29, INTS14, CSMD3, SRSF7, EED, H3C15, LRRC15, COP1, NUP205, PHC1, CWH43, ARHGAP27, SLC17A9, TCF21, NKAPD1, PCDHA9, CCL17,
SIRT1, EVPL, ZBTB20, AKR1C3, CIB4, GPR149, SH3BP5L, RFTN1, RHBG, VWA5A, CASP6, LRRC10, GOLGA7, ZIC5, C6orf118, TMEM240, EPPIN, ZNF655, SYT4, WNT16, CHAC1, WFDC9, GNB3, ZNF280C, EXOSC6,
CD79B, CDK5RAP3, CD163, CPSF4, KCNJ2, ASIC3, IFI44L, FNDC9, FAM114A2, FAM50A, MST1, TBX2, FUBP3, PCED1B, TGDS, GTF2H3, MRM2, DCT, SAP130, TIA1, SGMS1, TRPC4, IRF8, SEC61A2, GRM7,
TNFSF15, SRD5A1, ZNF839, TPO, TP53INP1, ZNF667, LEO1, P2RY2, SLC35F4, GPR17, CASD1, FANCL, ASB7, AGBL2, PCDHA11, PSAPL1, RUNX2, PLA2G4F, OR51A7, NEDD9, SLC40A1, IFT74, CAPN6, CCDC6, WDR35,
TEX22, CES3, TLL2, SLC45A2, VEZF1, TOB1, ERAP1, AGBL3, POLD1, POLL, RBM14, DNAAF9, FREY1, SLC44A2, PRF1, BLCAP, PCDH11X, LRRC38, PROM1, TEDC1, AGER, PEX7, CERS4, MED16, SPG21,
DCX, UNC79, SFXN1, IGSF23, ERG, SLC15A4, MAJIN, MARCHF7, SIGIRR, PLA2G3, SFI1, CARTPT, LRTM1, GABRG3, BTNL2, U2SURP, TKTL1, MRPS11, TEX56P, NT5C1B, NPY2R, ITGAM, SRSF11, FBXL18, HAP1,
NRP2, WDHD1, CLIC4, ANKRD22, HEXB, ACER2, PRDM1, PDS5B, SRSF1, C14orf180, PLAC8L1, MINDY4, ZBTB14, CHRNA2, SESN3, PCDHA4, SH3BP2, GRK5, STK10, OPTC, PYY, ZNF502, FRAT1, HACL1, IGSF5,
RMDN1, OR51D1, ZSWIM5, CFAP126, HAO2, TIAL1, APOBEC4, ZC3H12D, EEIG1, CEP170, AR, SOX12, ATP1B4, JAM3, USP37, RTL5, CEBPA, DNTT, ACOX1, MYO1A, SARDH, USHBP1, BAG2, SMURF2, MSLN,
EPHX2, ATRIP, CRYZL1, ZNF518B, CXCL17, CHSY3, MBD3L1, C1QC, PLEKHG2, PRPF40B, CPXM1, NFRKB, CPSF7, BCAP29, KISS1R, PEX12, MKNK1, DRC4, MKRN3, BTG4, GML, ASCL1, SMG7, USP29, GUCY2D,
XRRA1, MED11, PUS7, RPS2, WTIP, SCAF11, CD300LB, POT1, CPT1B, NAA16, ARHGAP23, NCAPG2, NIPSNAP1, ZSWIM7, SCN5A, PPP1R14C, ALDH18A1, CCND2, PNOC, SIRAL2, CEMIP2, AGR2, RNF186, PALS2, BRDT,
TSPAN4, KCNK16, TMEM179B, PCDHGA10, NUDT7, PILRA, MAU2, ERICH1, SLC23A3, IFT140, DBN1, OC90, ADCK5, MRPL43, MID2, POU2F3, CEP68, CECR2, SMYD1, PRIM1, PRG3, C1orf52, MAPKAPK5, AADACL4, GAL3ST2,
NEIL1, NOM1, PNMA2, PTPRS, ARHGEF39, GIMAP8, LINS1, AMT, CACNA2D3, BAZ1A, SNCAIP, SLC44A1, CBR4, TEN1, RALB, CIRBP, RCE1, KLHL36, RBM12B, ANKRD27, ELF1, GNA14, CSPG4, DOCK10, SPHK2,
UBE2U, CHST3, GNAT3, ATXN7L3B, ETNPPL, MYRF, TOP2A, PLCD3, ITGA10, MEMO1, NTS, C11orf96, PKHD1, USF1, ZMYM3, PGRMC1, SLC32A1, GALNT2, NT5E, TTC12, HDGFL3, ZFP82, UQCC6, BBOX1, C1QA,
RAPSN, SFPQ, RABIF, HSPA13, KLHL29, ARHGEF16, NFATC3, AWAT1, GSDMA, MTHFD2L, LRRC18, ECEL1, GAD2, SERPINB2, LRRC2, FBXO47, APOLD1, BPI, PIWIL2, SGSM1, XIRP2, TXNDC17, COL6A1, STOX1, BRD1,
PPAN, METTL2A, PNMA3, CNTROB, NR2E1, DICER1, MRPL50, TRHDE, GNPNAT1, HEXD, GAN, WDR33, ZDBF2, URI1, CRHR2, EFHC2, APOA1, TRO, CERS5, RAD51B, RER1, KIDINS220, SLC1A7, DNAAF6, NKTR,
THAP4, GABRG1, ERBB4, ZNF799, CDC6, SBF2, NCOA5, NUDT16, ODF1, GPR65, GPC3, GPR153, OR1M1, SUN5, AOPEP, MAP6D1, PLXNB3, NTAQ1, SNTG1, SP2, IL36A, TXNDC2, TMC1, DDX50, RRM2,
TEX44, CHUK, MAP3K1, BTLA, TP53BP1, TBC1D10C, UBE2Z, SSBP4, PEMT, GAD1, PTAFR, SP4, TAS1R1, SLC38A10, TBX6, ZNF488, ZNF250, DOK2, AQP8, ADAM12, PCDH8, STK11, PIK3IP1, EIF2AK4, KIF20A,
CYBB, SLC5A8, WWC2, TBXT, RSAD2, ZFX, SLC13A1, PRMT1, NRP1, PENK, PPT1, NPRL3, GMNC, GPR20, LYPD1, HNRNPC, AUNIP, GBX1, JUNB, ARHGAP4, HNRNPH3, TAS2R41, SEMA4D, PIANP, FBXL13,
SAMD14, NGFR, ATP13A5, FAM120C, ALCAM, CRH, CCDC15, CXADR, SYT1, NEO1, ZNRF4, TMEFF2, ALG14, WDR43, C20orf141, SLC43A3, RPS23, GPR50, IRGC, TSLP, GP9, GUF1, MBNL1, RALGDS, VPS72,
BEX1, RDH16, DBR1, FGF14, NMRAL1, LAMA3, XPO1, ALOX15, DLL1, GART, CDC42EP5, SYT10, KLK12, RHBDL3, SERPINA1, DNAI4, SERTAD4, RIBC2, LRRIQ4, WDR6, CPA5, FOXJ2, PKHD1L1, ANKRD45, NHLRC3,
ARMC12, XRN1, PPP6C, SLC67A2, MTIF3, AGBL5, GPR6, MORN1, C1QTNF3, PDLIM5, BMP10, GC, HNRNPH1, BMP4, GPR22, VSIG2, MCM3, CTRL, CCDC125, MRTFB, TP53, RPS6KA4, LRRD1, LANCL3, HORMAD1,
TNFRSF10A, NUP88, COQ8B, PIK3C2G, TYMS, MTA1, FAM110A, UGT2B17, ALG6, CDC42EP2, TRIM21, ORMDL1, ZFYVE21, TRPV2, CNIH4, DCP1B, WNT5A, HAUS6, ASPM, KANK1, ZFR2, MACO1, ZNF689, IL36R, WT1,
SEC61G, HEATR3, DLK1, LTO1, CEBPE, TNRC6B, PGM3, NRSN2, PAXX, MCHR1, TMPRSS11E, TNFAIP2, NEU3, GLG1, GPR83, MFSD2A, PIAS4, GNAI2, SERPINA12, AURKC, PALMD, AICDA, PUDP, TOX4, LY9,
NLRC5, ZBTB34, TMEM131L, GRPR, BUB1B, C9orf85, ZCCHC12, IL17RD, CYYR1, INSRR, CST6, MB, NETO1, EVX1, UTP15, TM7SF3, PRC1, GAREM1, BIRC2, BARD1, ACSM5, PTPRH, CENPP, PTPN2, DRD1,
MAN2C1, HSD17B1, TMEM175, HPGDS, EEF1D, EDAR, MAGEL2, PLEKHA3, KLHL5, TAS2R4, VGLL2, LEFTY2, RAPGEF3, GPR146, ACSF3, CCNC, RNASET2, TICAM1, TRA2B, LRRC19, CCDC138, CKAP2, UBALD1, WSB1, FBP2,
FCN1, UNC45B, UBE3A, GNB4, MRGPRD, PIK3R5, ADH5, POPDC3, CYBA, OR10A2, OR7C1, INSYN2A, KIF24, COX19, GREM1, EPM2AIP1, HJV, LENG9, PLXDC2, CD68, KNL1, C14orf39, ASB9, FGD5, FHL1,
HELZ, POSTN, FAM234B, POU3F2, PEG10, IDUA, KCTD21, LHX6, GSTCD, NOS3, SHISA7, KLKB1, CELSR3, DRD3, ALDH1B1, CEP63, NFKB1, ANTXR1, GRIK3, FGFBP1, MCAM, CYP17A1, GNG4, CCDC169-SOHLH2, NHERF1,
ZBTB5, IL17F, AMIGO1, TAF1A, TMEM215, PFAS, CRISP2, PGLS, POU3F4, NPB, MOSMO, RBM12, PCDHA5, CLEC12A, ARHGAP28, CDRT4, PPP1R18, TRHR, UNC93A, NEUROG3, ALG9, PCNX3, ZNF569, MIXL1, TROAP,
RERG, PRRC2C, PTPDC1, PHKA1, CSRNP3, TAC1, SMC6, KCTD20, OR51I2, CDC14A, CERS3, FAM81B, HEATR1, CAPN13, FSHR, SCP2, F8, C12orf60, GPR3, VSIR, PHF5A, INS, CDC42EP3, PCMTD2, ADGRF1,
DNAH1, RBBP9, C19orf44, IST1, CLEC4M, OR2V2, SACK1B, TMPO, USP27X, PLA2G1B, CLPB, NELL1, CDK4, XRN2, CD300LF, ZWILCH, UCHL3, BBX, BOC, PSMG1, MCMDC2, NTSR2, RIPOR2, PCDHGA12, NUP160,
LOC646862, PTPRZ1, COMMD2, SHMT1, CRNKL1, OR8H1, POLR1D, PEX3, SST, TM4SF20, RIC8B, CPSF4L, ZNF879, TRAPPC14, SLC16A5, SPINDOC, GTPBP4, ACIN1, STK26, SELENBP1, PLEKHH2, SOX11, RASGRP2, FCAMR, SEZ6L,
EIF2A, CHMP4C, NPHP3, HYPK, ARID3B, ZSCAN21, LMO7, CD53, FAM111A, HTR4, HES5, PISD, RPP40, BTN2A2, TAS2R42, ADAM30, ALDOB, DBX2, GRIK1, GLOD4, KLHDC8B, RALYL, TULP3, PPP1R2, RILPL2,
SETD4, PABPN1, GNAT2, CNPY4, SLCO1B3, PSEN2, GFRA1, RAB4B, PLCD4, ABCA13, RGS9, OR4E2, DPEP2, IQCE, IGBP1, THBS3, SLC22A24, LPAR1, MYO15A, COA8, UTP18, RGS2, KBTBD11, DNAJC4, PDYN,
CFTR, ANTXRL, ZBTB44, AHCTF1, TMBIM4, DCLK2, PLCG1, EBF2, PKN2, FAP, ZNF287, ZNF267, ACMSD, TRARG1, ANAPC5, WFS1, SHOC2, ZFYVE27, DNTTIP2, DLX2, GPR55, ELL3, OSCP1, BEX4, GLRA2,
EXOC3L2, CYP1A1, CYP21A2, CHMP1B, CAPS2, IGSF6, ZC3H14, MUC6, CATSPER3, TBXA2R, CNGA4, CCSER1, ADHFE1, CYP2C9, ADAMTS18, NMUR2, PAK4, IL10RB, PTBP1, TBL3, CCNB3, MALT1, IGFBPL1, DONSON, CAPZA3,
GPRASP3, TENT2, DSC2, ZNF462, ZNF189, ULK4, PBX3, PIGS, BTG2, ISX, RSBN1L, MDGA2, ACVRL1, VIT, NTPCR, TMED7, C1QB, C1QTNF7, GKAP1, GABRR2, ZKSCAN1, DYNC2H1, CENPF, REV3L, DCUN1D5,
SLC30A1, LY86, ADAM17, KCNH6, GNAL, HMGN1, CNTN3, OCM, SPAG11B, AGBL1, NKG7, CTNNA3, CEP89, MESP1, ADGRG1, ZNF296, HSF4, BAK1, SAMHD1, HK2, DOCK6, DYNC2LI1, KAT6A, SERAC1, C1QTNF6,
SLF2, RPS6KA5, SSUH2, SERPINB13, TMEM54, NAGK, ABCB10, MXRA8, LBR, FXYD4, RPAP1, MC3R, DDX17, FAM53C, ULK3, RGS20, ALDH6A1, SURF4, SOX8

Low expression (575):
RXFP4, CCL21, TMEM60, VNN1, GTPBP3, STARD13, PADI1, NMNAT1, TECRL, CRTAM, SCUBE3, CCDC178, CHCHD5, PTGIR, EMILIN2, FRMPD1, ALG1, IGFN1, RBFA, HDDC2, COQ10A, COX10, KERA, AGXT2, CCDC8,
REG1A, CSNK2B, GPAT2, MARCHF2, ABCB6, TMEM217, CHMP2B, OR4D6, GLMP, LRRN4CL, MINPP1, DDX56, ABCA5, RSRC1, CIAPIN1, DRG2, GLE1, ADAT2, RNF185, VPS18, MRPL18, MCM9, TCF23, PRPF8, MRPS2,
ATP6V0A4, YOD1, RARA, PDE6B, CD96, CSRNP1, ARL8B, ERBB2, NUFIP2, LRRC66, MRPS24, SIAH3, OSGEPL1, ABCF1, PAX5, B3GNT4, TM4SF4, SMYD4, BCHE, CABP2, COMMD5, UEVLD, URB2, DAPK3, STAP2,
TRDN, IKBKB, SLC30A3, ARSA, CENATAC, FILIP1L, FOXO4, HOXD12, TSC22D2, BFAR, TXNDC15, LSMEM1, YTHDF1, DOCK8, UBA3, GRAP2, TMEM184C, SLC28A2, DDX51, TAX1BP1, LIFR, PDE6C, SPICE1, DIABLO, SMCR8,
HFM1, TERB2, ICAM4, PARP14, CPEB1, ATP5MC1, BCL2L11, SNX12, PXMP4, RBMX, LYPLA2, GAL3ST4, UBE2F, APBA1, MELTF, OR6A2, MOSPD1, SLC20A1, SNAP91, FSTL3, RHOH, SELENOT, RGS19, TMEM9B, RASL11B,
HOGA1, KCNE2, CASP14, ARHGAP15, MEF2B, GLRX2, DAB2IP, BAIAP2L1, LOC102723903, ITIH4, RBPMS2, FOXH1, CXCR2, SCYL1, C1R, AIFM1, DMGDH, NAA20, OTC, SCFD2, DDX4, MGST3, MME, PPP2CA, CCR9,
FDXACB1, AIRE, RTN4RL2, ZG16, SLCO4A1, KCTD14, FAM178B, BTK, SEC23A, NDUFB3, ADAM32, DCUN1D1, SNF8, ORC6, SSU72, PRXL2C, CCDC127, MPZ, ABLIM2, IRF9, COX17, SH3TC1, MOB1B, PHPT1, TAT,
EPG5, TRIM25, SLC22A16, AGFG2, TMEM221, BRCC3, GCM1, STAT1, PCDHB16, NUDT12, BBOF1, ETNK2, NECAB3, UBAP1, RGS6, LRG1, COQ6, C1orf35, ARHGEF28, GDF9, PRDX4, AMDHD1, TMIGD1, RABL3, CFL1,
CASTOR1, MAD2L1BP, APLNR, YPEL5, CPN2, CFAP276, WWP1, COQ3, METRNL, ACOT4, LRRIQ3, RIBC1, NFIC, SYNCRIP, LRRC32, C2orf76, NOBOX, HPS6, TANC1, FOXR2, GNA13, GPN2, MRPS18B, TYK2, CD70,
NDUFAF3, TPGS1, ASGR1, CYB5R1, TP53BP2, EDF1, TEDC2, CHCT1, TERB1, FAM171A2, LIM2, ADAMTSL4, TBC1D22A, PI4K2B, GPR18, PGBD1, SIRT5, MS4A5, ZMAT5, CARMIL2, RPUSD1, SLC4A2, CORO1A, SH3BGRL2, GNG3,
AP4B1, NLRP12, DPYD, OR13D1, TMT1B, NIFK, ANTXR2, TMEM128, SFTPC, PAM16, PMM1, CMTM3, NLRP10, TSEN2, ZFP69, PDIA5, SEC11C, TELO2, SLC9A4, KLC2, NOP53, PTGIS, DSN1, TBC1D12, SI,
IL12A, SUN3, SULT1B1, BCDIN3D, HHIPL2, C1orf159, IFNA4, CENPQ, LMAN2, TUBAL3, TMEM205, CRP, ZNF638, DQX1, DNAI1, CGAS, FNDC4, NUDT5, GUK1, CDKN3, SAMD15, CRLF1, SRP54, AMPD1, SLC26A6,
RIPOR3, ZBTB26, RBM38, TRIM14, AOX1, SPAM1, TRAM2, CCDC186, OR51I1, SCEL, IDI1, MDFIC, DEXI, RAD52, MFSD6, OOSP2, PHLDA2, IQUB, OLIG3, CNTD1, EMILIN3, DCPS, EFR3B, TEX261, PSMD2,
ASB13, RBM46, TRAPPC2, TMEM165, ENPP1, GPR119, NCF1, TLX3, FOXN2, SLC25A20, BCL7B, SLC4A5, DRAM1, GSR, PPM1B, TRIM29, PDPN, NAA15, DCPH1, AKAP10, MAFG, FEM1A, FBXL9P, CELSR2, HSPB6,
STAB2, RTN2, CLDN23, POLR2J, HAX1, RAB4A, CYP2S1, GALE, TDRD9, C1orf216, POLE3, DHX38, PLAU, TOMM40L, FGL2, EIF5B, JMJD4, NIPBL, MFSD6L, CELA2A, CD40, ARHGEF2, WDR31, JAGN1, ADPRHL1,
TPP1, SCN1B, BRSK2, ANAPC13, ZFP2, DNASE1L1, LUZP2, KDM8, ZSCAN30, KASH5, FHIP1A, CLEC4F, BRICD5, SLC10A3, SPON2, FREM1, COXFA4L3, PELI3, SYAP1, NKAIN1, ASAH2, CCNG1, ANKMY1, CCDC13, SACK1H,
DCAF17, WDFY2, FGB, AKT1S1, MINDY1, AP1M1, MYADML2, CRIPT, TAPT1, EVC2, LRP3, TM2D1, MDGA1, SLC4A8, PKN3, PRSS58, HDHD3, IL5, TRIM68, RUBCNL, TCIM, KLHL27, WARS1, HMOX2, SIGLEC9,
ANKRD49, MMAA, RNF4, PLAA, MGARP, GDI2, NFIB, CCDC22, EML4, MTCH2, SYTL1, MINDY3, HMBOX1, ARHGAP22, CSNK1G3, ARHGDIG, PLK1, RBM48, GOLT1A, AGTR1, TMEM147, ISM1, RHBDF2, ZNF473, MBLAC2,
MAP1LC3A, INA, PRMT7, APLF, ADIPOR1, LYZL4, SAMM50, BCL2L12, PUS10, KIF13B, MRPL53, PIN1, SALL2, ZNF260, SLU7, P4HA2, STXBP1, RPS6KA6, YES1, HELQ, ACADVL, WDR18, KPNA1, ELP4, FBXO16,
DNAAF2, DUS1L, LYNX1, GORAB, ROR1, SMG6, ZNF317, TMEM62, CHPF, THNSL1, SLC60A2, GOLPH3L, DUOXA2, ADGRA2, NVL, CFAP119, SYVN1, SVOPL, BBLN, KBTBD12, SERPINA6, ZNF691, PLIN5, ACADL, SLC6A14,
DPH6, KLK3, QRFPR, CD177, PDGFA, OLFM1, GBF1, HBEGF, PAQR9, C12orf42, KPNA3, STK39, POC5, NAA60, GALK2, FMC1, BMP15, PGAP6, NUCB1, MYO7A, ANXA1, CYP2E1, VTI1A, FAM78A, RHOC,
PIP5K1C, GXYLT2, APEX1, RAB11FIP5, LOC100129361, TNK1, NCAPD2, CARNS1, IGSF21, ARL14EP, TMEM106A, PEX14, UGGT1, FKBP2, ZDHHC8, LSR, ST3GAL5, TNPO2, MEP1A, GCGR, PDHA1, SH3GL2, TMEM71, ALDH7A1, PPP2R3C,
PSMB3, LARP6, HMGCLL1, MRPS25, PRSS38, CCDC77, TOMM22, PRR29, APOA4, LRRCC1, PUM3, COXFA4, BRAP, IFI16, ROBO2, SERF2, LRRC75B, ACOX2, NUP54, SPIRE1, CPN1, ENO1, SERINC3, ABCD4, GDF11
